dGMP catabolic process
Gallus gallus, Gene Ontology annotations

The chemical reactions and pathways resulting in the breakdown of dGMP, deoxyguanosine monophosphate (2'-deoxyguanosine 5'-phosphate).

Identifier: GO:0046055
Synonyms: dGMP breakdown; dGMP catabolism; dGMP degradation
Parent terms: is a purine deoxyribonucleotide catabolic process; is a purine deoxyribonucleoside monophosphate catabolic process; is a dGMP metabolic process
Aspect: biological process
Evidence codes: IEA electronic annotation

Genes annotated directly (2):
- NT5C1A (5'-nucleotidase, cytosolic IA): involved in, IEA
- NT5M (5',3'-nucleotidase, mitochondrial): involved in, IEA
